GO term: NatA complex
Species: Danio rerio
Database: Gene Ontology annotations
Description: A conserved complex that catalyzes the transfer of an acetyl group to an N-terminal Ser, Ala, Gly, or Thr residue of a protein acceptor molecule. In Saccharomyces the complex includes Nat1p and Ard1p, and may contain additional proteins.
Identifier: GO:0031415
Synonyms: N-terminal acetyltransferase A complex
Parent terms: is a N-terminal protein acetyltransferase complex
Aspect: cellular component
Evidence codes: IBA biological aspect of ancestor

Genes annotated directly (3):
- naa15a (N-alpha-acetyltransferase 15, NatA auxiliary subunit a): part of, IBA
- naa15b (N-alpha-acetyltransferase 15, NatA auxiliary subunit b): part of, IBA
- naa50 (N-alpha-acetyltransferase 50, NatE catalytic subunit): part of, IBA
